Organism: Homo sapiens
Source: miEAA, miRTarBase mature

microRNAs (28):
hsa-miR-101-3p, hsa-miR-1207-5p, hsa-miR-1237-3p, hsa-miR-125b-5p, hsa-miR-128-3p, hsa-miR-1915-5p, hsa-miR-211-5p, hsa-miR-2276-3p, hsa-miR-26b-5p, hsa-miR-27b-3p, hsa-miR-335-5p, hsa-miR-3918, hsa-miR-4297, hsa-miR-4436b-3p, hsa-miR-4512, hsa-miR-4632-5p, hsa-miR-4708-3p, hsa-miR-4761-5p, hsa-miR-4763-3p, hsa-miR-4772-3p, hsa-miR-544a, hsa-miR-5581-5p, hsa-miR-6132, hsa-miR-6721-5p, hsa-miR-6735-5p,
hsa-miR-6836-5p, hsa-miR-6879-5p, hsa-miR-7843-5p

microRNA set: CDH5
